endoplasmic reticulum polarization (GO:0061163)
Mus musculus, miEAA, GO Annotations indirect mature

microRNAs (3):
- mmu-miR-17-5p
- mmu-miR-26a-5p
- mmu-miR-301b-3p
